Organism: Homo sapiens
Source: miEAA, miRTarBase mature

microRNAs (67):
- hsa-miR-7159-5p
- hsa-miR-4671-3p
- hsa-miR-454-3p
- hsa-miR-4453
- hsa-miR-2117
- hsa-miR-4646-5p
- hsa-miR-135b-5p
- hsa-miR-651-3p
- hsa-miR-3606-3p
- hsa-miR-100-3p
- hsa-miR-411-5p
- hsa-miR-606
- hsa-miR-323b-3p
- hsa-miR-647
- hsa-miR-513b-5p
- hsa-miR-135a-5p
- hsa-miR-203a-3p
- hsa-miR-604
- hsa-miR-1305
- hsa-miR-1277-5p
- hsa-miR-7156-5p
- hsa-miR-889-5p
- hsa-miR-6788-5p
- hsa-miR-4445-3p
- hsa-miR-1298-3p
- hsa-miR-4273
- hsa-miR-124-3p
- hsa-miR-410-3p
- hsa-miR-5003-5p
- hsa-miR-124-5p
- hsa-miR-513a-3p
- hsa-miR-6506-5p
- hsa-miR-1244
- hsa-miR-4277
- hsa-miR-30c-2-3p
- hsa-miR-130a-3p
- hsa-miR-4295
- hsa-miR-8085
- hsa-miR-130b-3p
- hsa-miR-16-5p
- hsa-miR-6878-5p
- hsa-miR-3666
- hsa-miR-301a-3p
- hsa-miR-3192-5p
- hsa-miR-301b-3p
- hsa-miR-3622b-5p
- hsa-miR-619-5p
- hsa-miR-196a-3p
- hsa-miR-4797-3p
- hsa-miR-30c-1-3p
- hsa-miR-4264
- hsa-miR-5583-3p
- hsa-miR-8060
- hsa-miR-4314
- hsa-miR-4538
- hsa-miR-505-3p
- hsa-miR-6731-5p
- hsa-miR-3065-5p
- hsa-miR-584-3p
- hsa-miR-421
- hsa-miR-6762-3p
- hsa-miR-513c-3p
- hsa-miR-96-5p
- hsa-miR-1252-5p
- hsa-miR-548al
- hsa-miR-4642
- hsa-miR-204-3p

microRNA set: TRIM4
